# PC(14:1(9Z)/14:1(9Z))

Organism: Homo sapiens
Source: Harmonizome dataset HMDB Metabolites of Enzymes
Set type: metabolite
Association: protein-metabolite associations by manual literature curation
Measurement: association by literature curation

Genes (77):
- PLSCR3 (phospholipid scramblase 3)
- APOA5 (apolipoprotein A5)
- PLSCR4 (phospholipid scramblase 4)
- LPCAT2 (lysophosphatidylcholine acyltransferase 2)
- PLA2G15 (phospholipase A2 group XV)
- PLD4 (phospholipase D family member 4)
- LYPLA1 (lysophospholipase 1)
- ABCB4 (ATP binding cassette subfamily B member 4)
- ATP11A (ATPase phospholipid transporting 11A)
- PLA2G4A (phospholipase A2 group IVA)
- PLA2G3 (phospholipase A2 group III)
- PLSCR5 (phospholipid scramblase family member 5)
- PITPNM2 (phosphatidylinositol transfer protein membrane associated 2)
- LPCAT3 (lysophosphatidylcholine acyltransferase 3)
- PCYT1B (phosphate cytidylyltransferase 1B, choline)
- PEBP1 (phosphatidylethanolamine binding protein 1)
- ATP11B (ATPase phospholipid transporting 11B (putative))
- PEMT (phosphatidylethanolamine N-methyltransferase)
- PLA2G4D (phospholipase A2 group IVD)
- PLA2G4E (phospholipase A2 group IVE)
- PLA2G2C (phospholipase A2 group IIC)
- PLA2G2F (phospholipase A2 group IIF)
- ATP10D (ATPase phospholipid transporting 10D (putative))
- ATP10B (ATPase phospholipid transporting 10B (putative))
- ATP8B2 (ATPase phospholipid transporting 8B2)
- PLD3 (phospholipase D family member 3)
- ATP8B3 (ATPase phospholipid transporting 8B3)
- CEPT1 (choline/ethanolamine phosphotransferase 1)
- ATP8B1 (ATPase phospholipid transporting 8B1)
- PLD1 (phospholipase D1)
- SGMS1 (sphingomyelin synthase 1)
- PLSCR2 (phospholipid scramblase 2)
- PITPNM3 (PITPNM family member 3)
- PCYT1A (phosphate cytidylyltransferase 1A, choline)
- PLA2G12B (phospholipase A2 group XIIB)
- PLA2G1B (phospholipase A2 group IB)
- PCTP (phosphatidylcholine transfer protein)
- LPCAT1 (lysophosphatidylcholine acyltransferase 1)
- LCAT (lecithin-cholesterol acyltransferase)
- ATP8A1 (ATPase phospholipid transporting 8A1)
- ATP8A2 (ATPase phospholipid transporting 8A2)
- CLC (Charcot-Leyden crystal galectin)
- LYPLA2 (lysophospholipase 2)
- PLA2G5 (phospholipase A2 group V)
- PITPNM1 (phosphatidylinositol transfer protein membrane associated 1)
- CHKA (choline kinase alpha)
- SGMS2 (sphingomyelin synthase 2)
- PLSCR1 (phospholipid scramblase 1)
- MOGAT2 (monoacylglycerol O-acyltransferase 2)
- ATP11C (ATPase phospholipid transporting 11C (ATP11C blood group))
- PITPNB (phosphatidylinositol transfer protein beta)
- PLA2G4B (phospholipase A2 group IVB)
- CHPT1 (choline phosphotransferase 1)
- PLCD3 (phospholipase C delta 3)
- PLA2G2D (phospholipase A2 group IID)
- PITPNA (phosphatidylinositol transfer protein alpha)
- ARFGAP1 (ARF GTPase activating protein 1)
- PLA2G10 (phospholipase A2 group X)
- PTDSS1 (phosphatidylserine synthase 1)
- PLA2G2A (phospholipase A2 group IIA)
- ATP9A (ATPase phospholipid transporting 9A)
- PLD2 (phospholipase D2)
- PLA2G4F (phospholipase A2 group IVF)
- PLTP (phospholipid transfer protein)
- PNPLA6 (patatin like domain 6, lysophospholipase)
- PLD6 (phospholipase D family member 6)
- PLA2G4C (phospholipase A2 group IVC)
- LRAT (lecithin retinol acyltransferase)
- PLA2G6 (phospholipase A2 group VI)
- PLA2G2E (phospholipase A2 group IIE)
- BDH1 (3-hydroxybutyrate dehydrogenase 1)
- PEBP4 (phosphatidylethanolamine binding protein 4)
- SCGB1A1 (secretoglobin family 1A member 1)
- PLA2G12A (phospholipase A2 group XIIA)
- ATP8B4 (ATPase phospholipid transporting 8B4 (putative))
- PLB1 (phospholipase B1)
- ATP10A (ATPase phospholipid transporting 10A (putative))

Link: http://www.hmdb.ca/metabolites/HMDB07900
